procollagen-proline 3-dioxygenase activity
Arabidopsis thaliana, Gene Ontology annotations

Catalysis of the reaction: procollagen L-proline + 2-oxoglutarate + O2 = procollagen trans-3-hydroxy-L-proline + succinate + CO2.

Identifier: GO:0019797
Parent terms: is a procollagen-proline dioxygenase activity; is a peptidyl-proline 3-dioxygenase activity
Aspect: molecular function
Evidence codes: IEA electronic annotation

Genes annotated directly (1):
- AT1G68080 (2-oxoglutarate (2OG) and Fe(II)-dependent oxygenase superfamily protein): enables, IEA
